Relations of Homo sapiens MRAP in MSigDB transcription factor motif sets, through Pathway Commons

MRAP has its expression controlled by FOXO4; SOX9.